Organism: Arabidopsis thaliana
Source: Gene Ontology annotations
Aspect: biological process
Evidence codes: IBA biological aspect of ancestor; IMP mutant phenotype

Genes annotated directly (1):
- RNS2 (ribonuclease 2): acts upstream of or within, IMP PMID:21199950

Genes annotated directly: involved in, IBA (8):
- AT1G60080 (3'-5'-exoribonuclease family protein)
- AT2G07110 (exosome complex exonuclease RRP46-like protein)
- AT3G46210 (Ribosomal protein S5 domain 2-like superfamily protein)
- CER7 (3'-5'-exoribonuclease family protein)
- EMB2763 (ribonuclease II family protein)
- RRP41 (3'-5'-exoribonuclease family protein)
- RRP41L (3'-5'-exoribonuclease family protein)
- RRP45a (ribonuclease PH45A)

GO term: rRNA catabolic process
The chemical reactions and pathways resulting in the breakdown of rRNA, ribosomal RNA, a structural constituent of ribosomes.
Identifier: GO:0016075
Synonyms: rRNA breakdown; rRNA catabolism; rRNA degradation
Parent terms: is a RNA catabolic process; is a rRNA metabolic process
